Organism: Rattus norvegicus
Source: Gene Ontology annotations
Aspect: biological process
Evidence codes: ISO sequence orthology

Genes annotated directly (1):
- Gpihbp1 (glycosylphosphatidylinositol anchored high density lipoprotein binding protein 1): involved in, ISO

GO term: positive regulation of chylomicron remnant clearance
Any process that increases the rate, frequency or extent of chylomicron remnant clearance. Chylomicron clearance is the process in which a chylomicron remnant is removed from the blood via receptor-mediated endocytosis into liver cells and its constituent parts degraded.
Identifier: GO:0090321
Parent terms: is a positive regulation of lipoprotein particle clearance; is a regulation of chylomicron remnant clearance
Regulates: positively regulates chylomicron remnant clearance
